# regulation of leukocyte tethering or rolling (GO:1903236)

Organism: Homo sapiens
Source: miEAA, GO Annotations indirect mature

microRNAs (20):
hsa-miR-4486, hsa-miR-3121-3p, hsa-miR-579-3p, hsa-miR-7107-5p, hsa-miR-3130-3p, hsa-miR-6729-5p, hsa-miR-1180-3p, hsa-miR-939-3p, hsa-miR-4793-3p, hsa-miR-1234-3p, hsa-miR-5696, hsa-miR-664b-3p, hsa-miR-576-3p, hsa-miR-6850-3p, hsa-miR-335-5p, hsa-miR-7703, hsa-miR-4649-5p, hsa-miR-767-5p, hsa-miR-186-3p, hsa-miR-661
